# NA, Kidney

Organism: Mus musculus
Source: singleCellBase
Tissue: Kidney

Markers, PMID 32970632 (3):
Hmgb2, Lubb5, Stmn1

Subtypes: Cycling
Papers: Single cell transcriptomics of Mouse kidney transplants reveals a myeloid cell pathway for transplant rejection
